Organism: Mus musculus
Source: miEAA, GO Annotations indirect mature

microRNAs (1):
mmu-miR-149-5p

microRNA set: positive regulation of SUMO transferase activity (GO:1903755)
